# adenylylsulfate-ammonia adenylyltransferase activity

Organism: Homo sapiens
Source: Gene Ontology annotations
Aspect: molecular function
Evidence codes: IDA direct assay; IEA electronic annotation

Catalysis of the reaction: 5'-adenylyl sulfate + NH4 = adenosine 5'-phosphoramidate + 2 H+ + sulfate.

Genes annotated directly (1):
- FHIT (fragile histidine triad diadenosine triphosphatase): enables, IDA PMID:26181368; IEA

Identifier: GO:0047352
Synonyms: adenylylsulphate-ammonia adenylyltransferase activity
Parent terms: is a adenylyltransferase activity
